Disease: Vitamin E Deficiency
Species: Homo sapiens
Database: Rat Genome Database disease ontology annotations
Description: A nutritional condition produced by a deficiency of VITAMIN E in the diet, characterized by posterior column and spinocerebellar tract abnormalities, areflexia, ophthalmoplegia, and disturbances of gait, proprioception, and vibration. In premature infants vitamin E deficiency is associated with hemolytic anemia, thrombocytosis, edema, intraventricular hemorrhage, and increasing risk of retrolental fibroplasia and bronchopulmonary dysplasia. An apparent inborn error of vitamin E metabolism, named familial isolated vitamin E deficiency, has recently been identified. (Cecil Textbook of Medicine, 19th ed, p1181)
Identifier: DOID:9006575
Synonyms: Vitamin E Deficiencies
Parent terms: is a Avitaminosis
Child terms with annotated genes: familial isolated deficiency of vitamin E (4)
Evidence codes: EXP inferred from experiment; ISO sequence orthology

Genes annotated directly (4):
- TTPA (alpha tocopherol transfer protein): EXP from CTD PMID:11095717
- NSF (N-ethylmaleimide sensitive factor, vesicle fusing ATPase): ISO PMID:23995663
- CYP1A2 (cytochrome P450 family 1 subfamily A member 2): treatment, ISO PMID:16520233
- SLC4A1 (solute carrier family 4 member 1 (Diego blood group)): ISO PMID:3458208

Further genes annotated to more specific terms (3):
- APOA1 (apolipoprotein A1)
- APOB (apolipoprotein B)
- HLCS (holocarboxylase synthetase)
